Organism: Homo sapiens
Source: Orphanet rare diseases and associated genes

Associated genes (1):
- ACTB (actin beta): disease-causing germline mutation(s), PMID:30315159

Disease: Actinomyopathy-associated syndromic thrombocytopenia
Identifier: ORPHA:674653
Parent terms: is a Rare syndromic intellectual disability without multiple congenital anomalies/dysmorphic syndrome; is a Syndromic constitutional thrombocytopenia; is a Syndrome with congenital phagocyte functional defect as a major feature
